Organism: Homo sapiens
Source: MSigDB 2026.2.Hs, GO biological process

Members (9):
GRM1 GRID2 NPPA VGF GRID1 PENK NPY NPY5R SYT4

Gene list: GOBP_SYNAPTIC_SIGNALING_VIA_NEUROPEPTIDE
synaptic signaling via neuropeptide
Exact source: GO:0099538
